Organism: Homo sapiens
Source: miEAA, GO Annotations indirect mature

microRNAs (670):
hsa-let-7b-5p, hsa-miR-1-3p, hsa-miR-100-3p, hsa-miR-100-5p, hsa-miR-101-3p, hsa-miR-101-5p, hsa-miR-106a-3p, hsa-miR-106a-5p, hsa-miR-106b-5p, hsa-miR-10a-5p, hsa-miR-1182, hsa-miR-1197, hsa-miR-1207-5p, hsa-miR-122-5p, hsa-miR-122b-5p, hsa-miR-1233-5p, hsa-miR-1234-3p, hsa-miR-1236-3p, hsa-miR-1237-3p, hsa-miR-1237-5p, hsa-miR-124-3p, hsa-miR-1247-3p, hsa-miR-1248, hsa-miR-1249-5p, hsa-miR-1253,
hsa-miR-125a-5p, hsa-miR-125b-2-3p, hsa-miR-125b-5p, hsa-miR-1264, hsa-miR-1267, hsa-miR-1273h-5p, hsa-miR-1277-5p, hsa-miR-1279, hsa-miR-128-3p, hsa-miR-1281, hsa-miR-1282, hsa-miR-129-5p, hsa-miR-1296-3p, hsa-miR-1303, hsa-miR-1306-5p, hsa-miR-130a-3p, hsa-miR-130b-3p, hsa-miR-130b-5p, hsa-miR-1321, hsa-miR-136-5p, hsa-miR-141-5p, hsa-miR-142-3p, hsa-miR-143-5p, hsa-miR-1470, hsa-miR-148a-5p,
hsa-miR-148b-3p, hsa-miR-148b-5p, hsa-miR-149-3p, hsa-miR-149-5p, hsa-miR-150-5p, hsa-miR-153-5p, hsa-miR-1539, hsa-miR-154-5p, hsa-miR-155-5p, hsa-miR-15a-5p, hsa-miR-15b-5p, hsa-miR-16-1-3p, hsa-miR-16-5p, hsa-miR-17-5p, hsa-miR-181a-5p, hsa-miR-181b-5p, hsa-miR-181c-5p, hsa-miR-181d-5p, hsa-miR-1825, hsa-miR-1827, hsa-miR-185-3p, hsa-miR-185-5p, hsa-miR-186-3p, hsa-miR-186-5p, hsa-miR-188-5p,
hsa-miR-18a-5p, hsa-miR-1908-5p, hsa-miR-1909-3p, hsa-miR-190a-3p, hsa-miR-190a-5p, hsa-miR-190b-5p, hsa-miR-1910-3p, hsa-miR-1914-5p, hsa-miR-192-5p, hsa-miR-193b-3p, hsa-miR-194-5p, hsa-miR-195-5p, hsa-miR-196a-5p, hsa-miR-197-3p, hsa-miR-1976, hsa-miR-19b-3p, hsa-miR-203a-3p, hsa-miR-204-5p, hsa-miR-205-5p, hsa-miR-208a-5p, hsa-miR-208b-5p, hsa-miR-20a-3p, hsa-miR-20a-5p, hsa-miR-20b-3p, hsa-miR-20b-5p,
hsa-miR-21-5p, hsa-miR-211-5p, hsa-miR-2110, hsa-miR-2114-5p, hsa-miR-2116-5p, hsa-miR-2117, hsa-miR-212-5p, hsa-miR-215-5p, hsa-miR-218-5p, hsa-miR-221-5p, hsa-miR-222-5p, hsa-miR-223-5p, hsa-miR-224-3p, hsa-miR-2278, hsa-miR-23b-3p, hsa-miR-24-3p, hsa-miR-2467-3p, hsa-miR-25-3p, hsa-miR-25-5p, hsa-miR-2681-5p, hsa-miR-26a-5p, hsa-miR-26b-3p, hsa-miR-26b-5p, hsa-miR-27a-3p, hsa-miR-27a-5p,
hsa-miR-27b-3p, hsa-miR-27b-5p, hsa-miR-28-5p, hsa-miR-2909, hsa-miR-296-3p, hsa-miR-298, hsa-miR-299-3p, hsa-miR-29a-3p, hsa-miR-29b-3p, hsa-miR-29c-3p, hsa-miR-301a-3p, hsa-miR-301b-3p, hsa-miR-302a-3p, hsa-miR-302a-5p, hsa-miR-302b-3p, hsa-miR-302b-5p, hsa-miR-302c-3p, hsa-miR-302d-3p, hsa-miR-302d-5p, hsa-miR-302e, hsa-miR-3064-3p, hsa-miR-3074-5p, hsa-miR-30a-5p, hsa-miR-30b-3p, hsa-miR-30b-5p,
hsa-miR-30c-1-3p, hsa-miR-30c-2-3p, hsa-miR-30c-5p, hsa-miR-30d-5p, hsa-miR-30e-5p, hsa-miR-31-5p, hsa-miR-3115, hsa-miR-3117-5p, hsa-miR-3121-3p, hsa-miR-3121-5p, hsa-miR-3122, hsa-miR-3124-3p, hsa-miR-3125, hsa-miR-3127-3p, hsa-miR-3130-3p, hsa-miR-3134, hsa-miR-3135b, hsa-miR-3139, hsa-miR-3148, hsa-miR-3149, hsa-miR-3154, hsa-miR-3155a, hsa-miR-3155b, hsa-miR-3156-5p, hsa-miR-3157-3p,
hsa-miR-3158-3p, hsa-miR-3158-5p, hsa-miR-3160-3p, hsa-miR-3160-5p, hsa-miR-3162-5p, hsa-miR-3163, hsa-miR-3180, hsa-miR-3180-3p, hsa-miR-3187-3p, hsa-miR-3189-3p, hsa-miR-3190-3p, hsa-miR-3191-3p, hsa-miR-3193, hsa-miR-3196, hsa-miR-32-5p, hsa-miR-3201, hsa-miR-3202, hsa-miR-320a-3p, hsa-miR-320b, hsa-miR-320c, hsa-miR-320d, hsa-miR-320e, hsa-miR-323a-3p, hsa-miR-324-3p, hsa-miR-328-3p,
hsa-miR-329-3p, hsa-miR-335-5p, hsa-miR-338-5p, hsa-miR-339-5p, hsa-miR-33a-3p, hsa-miR-33a-5p, hsa-miR-33b-5p, hsa-miR-346, hsa-miR-34a-5p, hsa-miR-34c-5p, hsa-miR-3529-3p, hsa-miR-3606-3p, hsa-miR-361-3p, hsa-miR-361-5p, hsa-miR-3612, hsa-miR-3614-5p, hsa-miR-3617-3p, hsa-miR-362-3p, hsa-miR-363-3p, hsa-miR-3646, hsa-miR-3650, hsa-miR-3652, hsa-miR-3662, hsa-miR-3663-5p, hsa-miR-3664-3p,
hsa-miR-3666, hsa-miR-3667-3p, hsa-miR-367-3p, hsa-miR-367-5p, hsa-miR-3670, hsa-miR-3671, hsa-miR-3672, hsa-miR-3675-5p, hsa-miR-3679-3p, hsa-miR-3680-3p, hsa-miR-3688-5p, hsa-miR-3689a-3p, hsa-miR-3689b-3p, hsa-miR-3689c, hsa-miR-369-3p, hsa-miR-3692-3p, hsa-miR-3714, hsa-miR-372-3p, hsa-miR-373-3p, hsa-miR-374a-3p, hsa-miR-374a-5p, hsa-miR-374b-5p, hsa-miR-375-3p, hsa-miR-376a-2-5p, hsa-miR-376a-5p,
hsa-miR-377-5p, hsa-miR-3912-5p, hsa-miR-3913-5p, hsa-miR-3916, hsa-miR-3926, hsa-miR-3929, hsa-miR-3934-3p, hsa-miR-3938, hsa-miR-3941, hsa-miR-3944-5p, hsa-miR-3945, hsa-miR-3973, hsa-miR-3974, hsa-miR-410-3p, hsa-miR-411-5p, hsa-miR-421, hsa-miR-4251, hsa-miR-4252, hsa-miR-4253, hsa-miR-4257, hsa-miR-4258, hsa-miR-4265, hsa-miR-4266, hsa-miR-4269, hsa-miR-4270,
hsa-miR-4271, hsa-miR-4277, hsa-miR-4279, hsa-miR-4280, hsa-miR-4282, hsa-miR-4283, hsa-miR-4287, hsa-miR-4289, hsa-miR-4290, hsa-miR-4295, hsa-miR-4296, hsa-miR-4310, hsa-miR-4312, hsa-miR-4318, hsa-miR-4322, hsa-miR-4328, hsa-miR-433-5p, hsa-miR-4422, hsa-miR-4423-5p, hsa-miR-4428, hsa-miR-4429, hsa-miR-4430, hsa-miR-4433a-3p, hsa-miR-4435, hsa-miR-4436a,
hsa-miR-4438, hsa-miR-4441, hsa-miR-4446-5p, hsa-miR-4450, hsa-miR-4469, hsa-miR-4475, hsa-miR-4478, hsa-miR-4480, hsa-miR-4481, hsa-miR-4485-3p, hsa-miR-4487, hsa-miR-4488, hsa-miR-4493, hsa-miR-449a, hsa-miR-449b-3p, hsa-miR-449b-5p, hsa-miR-4503, hsa-miR-450a-1-3p, hsa-miR-450a-5p, hsa-miR-450b-5p, hsa-miR-4514, hsa-miR-452-3p, hsa-miR-4524a-3p, hsa-miR-4524b-3p, hsa-miR-4528,
hsa-miR-4533, hsa-miR-4537, hsa-miR-454-3p, hsa-miR-454-5p, hsa-miR-455-3p, hsa-miR-4638-5p, hsa-miR-4643, hsa-miR-4649-3p, hsa-miR-4659a-3p, hsa-miR-4659a-5p, hsa-miR-4659b-3p, hsa-miR-4659b-5p, hsa-miR-466, hsa-miR-4662a-5p, hsa-miR-4667-3p, hsa-miR-4668-3p, hsa-miR-4668-5p, hsa-miR-4672, hsa-miR-4675, hsa-miR-4677-3p, hsa-miR-4679, hsa-miR-4683, hsa-miR-4685-3p, hsa-miR-4690-5p, hsa-miR-4691-5p,
hsa-miR-4692, hsa-miR-4693-5p, hsa-miR-4695-5p, hsa-miR-4697-5p, hsa-miR-4699-5p, hsa-miR-4700-3p, hsa-miR-4701-5p, hsa-miR-4705, hsa-miR-4706, hsa-miR-4714-3p, hsa-miR-4715-3p, hsa-miR-4716-5p, hsa-miR-4718, hsa-miR-4722-5p, hsa-miR-4724-3p, hsa-miR-4725-3p, hsa-miR-4728-5p, hsa-miR-4729, hsa-miR-4731-3p, hsa-miR-4731-5p, hsa-miR-4733-5p, hsa-miR-4738-3p, hsa-miR-4738-5p, hsa-miR-4739, hsa-miR-4741,
hsa-miR-4743-3p, hsa-miR-4745-5p, hsa-miR-4746-3p, hsa-miR-4747-5p, hsa-miR-4749-5p, hsa-miR-4753-3p, hsa-miR-4755-3p, hsa-miR-4755-5p, hsa-miR-4756-5p, hsa-miR-4763-3p, hsa-miR-4764-5p, hsa-miR-4768-3p, hsa-miR-4768-5p, hsa-miR-4776-3p, hsa-miR-4778-3p, hsa-miR-4778-5p, hsa-miR-4781-3p, hsa-miR-4786-5p, hsa-miR-4789-3p, hsa-miR-4789-5p, hsa-miR-4791, hsa-miR-4793-3p, hsa-miR-4793-5p, hsa-miR-4794, hsa-miR-4799-5p,
hsa-miR-4801, hsa-miR-484, hsa-miR-485-5p, hsa-miR-491-5p, hsa-miR-493-3p, hsa-miR-494-3p, hsa-miR-497-3p, hsa-miR-5000-3p, hsa-miR-5004-5p, hsa-miR-5007-5p, hsa-miR-500b-3p, hsa-miR-5011-5p, hsa-miR-503-5p, hsa-miR-504-3p, hsa-miR-505-3p, hsa-miR-507, hsa-miR-508-5p, hsa-miR-5088-3p, hsa-miR-5089-5p, hsa-miR-5093, hsa-miR-510-3p, hsa-miR-510-5p, hsa-miR-511-3p, hsa-miR-512-3p, hsa-miR-512-5p,
hsa-miR-513a-3p, hsa-miR-513c-3p, hsa-miR-5186, hsa-miR-5193, hsa-miR-5196-3p, hsa-miR-5196-5p, hsa-miR-5197-5p, hsa-miR-519d-3p, hsa-miR-520a-3p, hsa-miR-520b-3p, hsa-miR-520c-3p, hsa-miR-520d-3p, hsa-miR-520e-3p, hsa-miR-520g-3p, hsa-miR-520h, hsa-miR-522-3p, hsa-miR-526b-3p, hsa-miR-539-5p, hsa-miR-542-5p, hsa-miR-548aa, hsa-miR-548ap-3p, hsa-miR-548as-3p, hsa-miR-548at-3p, hsa-miR-548au-3p, hsa-miR-548ay-3p,
hsa-miR-548az-5p, hsa-miR-548c-3p, hsa-miR-548e-5p, hsa-miR-548l, hsa-miR-548n, hsa-miR-548s, hsa-miR-548t-3p, hsa-miR-548t-5p, hsa-miR-557, hsa-miR-558, hsa-miR-5582-5p, hsa-miR-5584-5p, hsa-miR-5588-3p, hsa-miR-5589-5p, hsa-miR-5590-5p, hsa-miR-5680, hsa-miR-5682, hsa-miR-5683, hsa-miR-5684, hsa-miR-5690, hsa-miR-5692b, hsa-miR-5692c, hsa-miR-5694, hsa-miR-5707, hsa-miR-580-3p,
hsa-miR-582-3p, hsa-miR-582-5p, hsa-miR-588, hsa-miR-592, hsa-miR-597-5p, hsa-miR-600, hsa-miR-603, hsa-miR-605-3p, hsa-miR-605-5p, hsa-miR-606, hsa-miR-6068, hsa-miR-607, hsa-miR-6072, hsa-miR-6077, hsa-miR-6079, hsa-miR-6086, hsa-miR-6089, hsa-miR-6131, hsa-miR-6132, hsa-miR-6134, hsa-miR-615-3p, hsa-miR-619-5p, hsa-miR-623, hsa-miR-624-3p, hsa-miR-627-3p,
hsa-miR-627-5p, hsa-miR-637, hsa-miR-642a-5p, hsa-miR-642b-5p, hsa-miR-6499-3p, hsa-miR-650, hsa-miR-6500-3p, hsa-miR-6501-3p, hsa-miR-6501-5p, hsa-miR-6502-3p, hsa-miR-6504-3p, hsa-miR-6506-5p, hsa-miR-6507-3p, hsa-miR-6510-5p, hsa-miR-6511a-5p, hsa-miR-6512-3p, hsa-miR-6513-5p, hsa-miR-6516-3p, hsa-miR-6516-5p, hsa-miR-658, hsa-miR-660-3p, hsa-miR-663a, hsa-miR-664a-5p, hsa-miR-665, hsa-miR-670-3p,
hsa-miR-670-5p, hsa-miR-6715b-5p, hsa-miR-6716-3p, hsa-miR-6720-5p, hsa-miR-6721-5p, hsa-miR-6722-3p, hsa-miR-6734-3p, hsa-miR-6741-3p, hsa-miR-6749-3p, hsa-miR-6750-5p, hsa-miR-6751-5p, hsa-miR-6752-3p, hsa-miR-6752-5p, hsa-miR-6753-5p, hsa-miR-6754-5p, hsa-miR-6756-3p, hsa-miR-6768-5p, hsa-miR-6770-5p, hsa-miR-6777-5p, hsa-miR-6778-3p, hsa-miR-6778-5p, hsa-miR-6779-5p, hsa-miR-6780a-5p, hsa-miR-6780b-5p, hsa-miR-6782-3p,
hsa-miR-6783-5p, hsa-miR-6785-5p, hsa-miR-6787-5p, hsa-miR-6788-5p, hsa-miR-6790-3p, hsa-miR-6792-3p, hsa-miR-6795-3p, hsa-miR-6797-5p, hsa-miR-6799-5p, hsa-miR-6803-5p, hsa-miR-6807-5p, hsa-miR-6808-5p, hsa-miR-6809-3p, hsa-miR-6809-5p, hsa-miR-6814-5p, hsa-miR-6816-5p, hsa-miR-6817-3p, hsa-miR-6818-3p, hsa-miR-6818-5p, hsa-miR-6821-3p, hsa-miR-6821-5p, hsa-miR-6822-5p, hsa-miR-6823-5p, hsa-miR-6826-3p, hsa-miR-6832-3p,
hsa-miR-6832-5p, hsa-miR-6833-3p, hsa-miR-6835-5p, hsa-miR-6836-5p, hsa-miR-6840-3p, hsa-miR-6840-5p, hsa-miR-6842-5p, hsa-miR-6843-3p, hsa-miR-6844, hsa-miR-6845-3p, hsa-miR-6846-5p, hsa-miR-6847-3p, hsa-miR-6848-3p, hsa-miR-6848-5p, hsa-miR-6849-3p, hsa-miR-6853-5p, hsa-miR-6854-5p, hsa-miR-6857-5p, hsa-miR-6859-5p, hsa-miR-6862-5p, hsa-miR-6864-3p, hsa-miR-6866-3p, hsa-miR-6867-3p, hsa-miR-6867-5p, hsa-miR-6868-3p,
hsa-miR-6871-3p, hsa-miR-6872-3p, hsa-miR-6873-3p, hsa-miR-6873-5p, hsa-miR-6874-3p, hsa-miR-6875-3p, hsa-miR-6881-5p, hsa-miR-6882-5p, hsa-miR-6883-3p, hsa-miR-6883-5p, hsa-miR-6884-5p, hsa-miR-6888-3p, hsa-miR-6888-5p, hsa-miR-6889-5p, hsa-miR-6890-5p, hsa-miR-6891-3p, hsa-miR-6893-5p, hsa-miR-6894-5p, hsa-miR-7-5p, hsa-miR-708-5p, hsa-miR-7106-3p, hsa-miR-7106-5p, hsa-miR-7107-5p, hsa-miR-7110-3p, hsa-miR-7110-5p,
hsa-miR-7113-3p, hsa-miR-7113-5p, hsa-miR-7151-3p, hsa-miR-7151-5p, hsa-miR-7152-5p, hsa-miR-7154-3p, hsa-miR-7157-5p, hsa-miR-7160-5p, hsa-miR-7161-3p, hsa-miR-744-3p, hsa-miR-744-5p, hsa-miR-7515, hsa-miR-766-3p, hsa-miR-769-5p, hsa-miR-7703, hsa-miR-7845-5p, hsa-miR-7850-5p, hsa-miR-7856-5p, hsa-miR-7977, hsa-miR-8057, hsa-miR-8073, hsa-miR-8075, hsa-miR-8485, hsa-miR-874-3p, hsa-miR-877-3p,
hsa-miR-887-5p, hsa-miR-890, hsa-miR-891a-3p, hsa-miR-892a, hsa-miR-924, hsa-miR-92a-3p, hsa-miR-92b-3p, hsa-miR-92b-5p, hsa-miR-93-5p, hsa-miR-936, hsa-miR-940, hsa-miR-942-5p, hsa-miR-95-3p, hsa-miR-95-5p, hsa-miR-9500, hsa-miR-98-5p, hsa-miR-99a-3p, hsa-miR-99a-5p, hsa-miR-99b-3p, hsa-miR-99b-5p

microRNA set: phosphatase activity (GO:0016791)
